Organism: Homo sapiens
Source: GenCC gene-disease validity submissions

Genes (2):
- CDH1 (cadherin 1): definitive (autosomal dominant, Ambry Genetics); supportive (autosomal dominant, Orphanet) PMID:19168852 PMID:20301318
- MAP3K6 (mitogen-activated protein kinase kinase kinase 6): supportive (autosomal dominant, Orphanet) PMID:25340522

Shown not to apply (1):
- IL1B (interleukin 1 beta): no known disease relationship (unknown, Labcorp Genetics (formerly Invitae)) PMID:28195569 PMID:29924831

Disease: hereditary diffuse gastric adenocarcinoma
Identifier: MONDO:0007648
